Organism: Canis lupus familiaris
Source: Gene Ontology annotations
Aspect: biological process
Evidence codes: IEA electronic annotation

Genes annotated directly (2):
- WT1 (WT1 transcription factor): involved in, IEA
- OSR1 (odd-skipped related transcription factor 1): involved in, IEA

Further genes annotated to more specific terms (8):
PAX8, AQP1, SOX9, HES5, LGR4, CALB1, PKD2, POU3F3

GO term: metanephric epithelium development
The process whose specific outcome is the progression of an epithelium in the metanephros over time, from its formation to the mature structure. An epithelium is a tissue that covers the internal or external surfaces of an anatomical structure.
Identifier: GO:0072207
Parent terms: is a kidney epithelium development; part of metanephros development
Child terms with annotated genes: metanephric tubule development (9); metanephric nephron epithelium development (9)
